Set: SORL1
Species: Homo sapiens
Database: Enrichr library BioPlex 2017
Set type: proteins that physically interact with the named protein or belong to its complex
Resource: http://bioplex.hms.harvard.edu/

Genes (33):
- AURKA (aurora kinase A)
- CDHR5 (cadherin related family member 5)
- DLD (dihydrolipoamide dehydrogenase)
- EGFL6 (EGF like domain multiple 6)
- FAM76B (family with sequence similarity 76 member B)
- FOSL2 (FOS like 2, AP-1 transcription factor subunit)
- GCNT3 (glucosaminyl (N-acetyl) transferase 3, mucin type)
- HLA-DPA1 (major histocompatibility complex, class II, DP alpha 1)
- LGALS8 (galectin 8)
- LGALS9 (galectin 9)
- LRPAP1 (LDL receptor related protein associated protein 1)
- MDK (midkine)
- OS9 (OS9 endoplasmic reticulum lectin)
- PSG1 (pregnancy specific beta-1-glycoprotein 1)
- SCGB1D1 (secretoglobin family 1D member 1)
- SOST (sclerostin)
- SP6 (Sp6 transcription factor)
- SREBF1 (sterol regulatory element binding transcription factor 1)
- TAFA3 (TAFA chemokine like family member 3)
- TAFA4 (TAFA chemokine like family member 4)
- TYW3 (tRNA-yW synthesizing protein 3 homolog)
- ZBBX (zinc finger B-box domain containing)
- ZFP41 (ZFP41 zinc finger protein)
- ZNF169 (zinc finger protein 169)
- ZNF224 (zinc finger protein 224)
- ZNF264 (zinc finger protein 264)
- ZNF331 (zinc finger protein 331)
- ZNF354C (zinc finger protein 354C)
- ZNF408 (zinc finger protein 408)
- ZNF517 (zinc finger protein 517)
- ZNF549 (zinc finger protein 549)
- ZNF563 (zinc finger protein 563)
- ZNF816 (zinc finger protein 816)
